Gene-disease associations from all sources, text mining included, DisGeNET
Organism: Homo sapiens
Each line gives the genes, then the name.

TRAPPC11 -> Autosomal recessive limb girdle muscular dystrophy type 2S
PLEKHG5 -> Autosomal recessive lower motor neuron disease with childhood onset
SYNE1 -> Autosomal recessive myogenic arthrogryposis multiplex congenita
TYR, OCA2 -> Autosomal recessive ocular albinism
SLC25A38, HSPA9 -> Autosomal recessive sideroblastic anemia
USP8 -> Autosomal recessive spastic paraplegia type 59
PGAP1 -> Autosomal recessive spastic paraplegia type 67
MARS1 -> Autosomal recessive spastic paraplegia type 70
BCL2A1 -> Autosomal systemic lupus erythematosus
APP, SSTR2 -> Autotomy
SLC6A4, FMR1, FRAXA, FMR1-IT1 -> Avoidant Personality Disorder
COL4A1 -> Axenfeld syndrome
FOXC1 -> Axenfeld-Rieger Anomaly with Partially Absent Eye Muscles, Distinctive Face, Hydrocephaly, and Skeletal Abnormalities
MYRF -> Axial hypermetropia
RBM8A -> Axial malrotation of the kidney
PLEC -> Axial muscle atrophy
MAPT -> Axial muscle stiffness
RYR1, MYH7, BAG3 -> Axial myopathy
IGF1, LUM, MET, PHEX, MIR184 -> Axial myopia
TBX3 -> Axillary apocrine gland hypoplasia
PLG -> Axillary vein thrombosis
HTR1A, TPH1 -> Axillary web syndrome
TYMP, UPP1, SCO2 -> Axonal edema
IGHMBP2 -> Axonal polyneuropathy
HK1, YARS1, GDAP1, JPH1, GNB4 -> Axonal regeneration
POU3F4 -> Ayazi syndrome
ABL1, BCR -> B Lymphoblastic Leukemia/Lymphoma, BCR-ABL1-Like
CHEK2 -> B Lymphoblastic Leukemia/Lymphoma, Not Otherwise Specified
NECTIN1, SCN8A, SCN9A -> B Virus Infection
RECQL4 -> B lymphoblastic leukemia lymphoma with t(12;21)(p13;q22); TEL-AML1 (ETV6-RUNX1)
KIT -> B lymphoblastic leukemia lymphoma with t(v;11q23); MLL rearranged
MUTYH, PTPN11 -> B lymphoblastic leukemia lymphoma, no ICD-O subtype
CARD11, CARD11-AS1 -> B-CELL EXPANSION WITH NFKB AND T-CELL ANERGY
SMN1 -> B-Cell Immunodeficiency, Distal Limb Anomalies, And Urogenital Malformations
MIR144 -> B-Lymphoma Development
BCL6, MME, MYC -> B-cell lymphoma with features intermediate between diffuse large B-cell lymphoma and Burkitt lymphoma
PIK3CD -> B-cell small lymphocytic lymphoma recurrent
TP53, PDLIM7 -> B-immunoblastic lymphoma (Kiel Classification)
MAPKAPK3 -> BACTEREMIA, SUSCEPTIBILITY TO, 2
GP5 -> BADS Syndrome
